# Perforation of colon

Organism: Homo sapiens
Source: DisGeNET, all sources
Class: Disease or Syndrome

Score 0.1 to 0.3 (1):
COL3A1

Score below 0.1, mostly text-mined (5):
- MS4A1 (membrane spanning 4-domains A1)
- TNFRSF8 (TNF receptor superfamily member 8)
- CTLA4 (cytotoxic T-lymphocyte associated protein 4)
- SDC1 (syndecan 1)
- KRT20 (keratin 20)

UMLS: C0347646
